SEC61B (Homo sapiens): relations recorded in curated interaction databases (part 1 of 2)

SEC61B interacts with AAAS (BioGRID) [PMID 32788342, 34079125]; AARS2 (BioGRID) [PMID 34079125]; ABCC1 (BioGRID) [PMID 32788342, 34079125]; ABCD3 (BioGRID) [PMID 34079125]; ABHD12 (BioGRID) [PMID 32788342, 34079125]; ABL1 (HPRD) [PMID 12107171]; ACBD3 (BioGRID) [PMID 32788342, 34079125, 35271311]; ACBD5 (BioGRID) [PMID 32788342, 34079125]; ACSL3 (BioGRID) [PMID 34079125]; ACTB (HPRD) [PMID 16212417]; ACTN4 (HPRD) [PMID 16212417]; ADAM17 (BioGRID) [PMID 34079125]; ADCY9 (BioGRID) [PMID 32788342, 34079125]; ADGRG2 (HPRD) [PMID 15174051]; ADPGK (BioGRID) [PMID 34079125]; ADRA1B (HPRD) [PMID 15174051]; AFG3L2 (BioGRID) [PMID 34079125]; AGA (HPRD) [PMID 15174051]; AGER (BioGRID) [PMID 10601334]; AGPAT1 (BioGRID) [PMID 34079125]; AHCYL2 (BioGRID) [PMID 34079125]; AHR (HPRD) [PMID 17392787]; AHSG (HPRD) [PMID 15174051]; AKAP11 (BioGRID) [PMID 34079125]; ALB (HPRD) [PMID 15174051, 16212417].
SEC61B interacts with ALDH3A2 (BioGRID) [PMID 32788342, 34079125, 35271311]; AMFR (BioGRID) [PMID 21343306]; AMPD3 (HPRD) [PMID 15174051]; ANKLE2 (BioGRID) [PMID 34079125]; ANO10 (BioGRID) [PMID 34079125]; ANO6 (BioGRID) [PMID 32788342, 34079125]; ANO8 (BioGRID) [PMID 34079125]; ANTXR1 (BioGRID) [PMID 34079125]; AP1M1 (HPRD) [PMID 15174051]; AP4E1 (HPRD) [PMID 15174051]; APBB1 (BioGRID) [PMID 34079125]; APBB2 (BioGRID) [PMID 34079125]; APBB3 (HPRD) [PMID 16964240]; APC2 (HPRD) [PMID 16212417]; APLP2 (BioGRID) [PMID 34079125]; APMAP (BioGRID) [PMID 34079125]; APOA1 (HPRD) [PMID 15174051]; APOA2 (HPRD) [PMID 15174051]; APOA4 (HPRD) [PMID 15174051]; APOB (BioGRID/HPRD) [PMID 9565615]; APOC1 (HPRD) [PMID 15174051]; APOC2 (HPRD) [PMID 15174051]; APOC3 (HPRD) [PMID 15174051]; APOE (HPRD) [PMID 15174051]; APOL2 (BioGRID) [PMID 32788342, 34079125].
SEC61B interacts with APP (BioGRID) [PMID 34079125]; ARCN1 (BioGRID) [PMID 33961781, 34079125]; ARF1 (BioGRID) [PMID 34079125]; ARFGAP1 (BioGRID) [PMID 32788342]; ARFGAP2 (BioGRID) [PMID 34079125]; ARFGAP3 (BioGRID) [PMID 34079125]; ARHGAP1 (BioGRID) [PMID 34079125]; ARHGAP20 (IntAct/BioGRID) [PMID 32203420]; ARHGAP32 (IntAct/BioGRID) [PMID 32203420]; ARL6 (BioGRID) [PMID 10508919]; ARL6IP5 (BioGRID) [PMID 32788342, 34079125]; ARMC6 (IntAct/BioGRID) [PMID 26496610]; ARNT (HPRD) [PMID 17392787]; ASPH (BioGRID) [PMID 34079125, 35271311]; ATAD1 (BioGRID) [PMID 34079125]; ATG16L1 (BioGRID) [PMID 30196744]; ATL1 (BioGRID) [PMID 34079125]; ATM (HPRD) [PMID 15174051]; ATP13A1 (BioGRID) [PMID 32788342, 34079125]; ATP13A2 (IntAct/BioGRID) [PMID 22645275]; ATP1A1 (BioGRID) [PMID 34079125]; ATP2A1 (BioGRID) [PMID 34079125]; ATP2A2 (BioGRID) [PMID 34079125, 35271311]; ATP2B1 (BioGRID) [PMID 32788342, 34079125]; ATP2B4 (BioGRID) [PMID 34079125].
SEC61B interacts with ATP5MK (BioGRID) [PMID 31536960]; ATP6AP2 (BioGRID) [PMID 32788342, 34079125]; AUP1 (BioGRID) [PMID 34079125]; AURKA (IntAct/BioGRID) [PMID 24412244]; AXL (IntAct/BioGRID) [PMID 31980649]; B3GAT1 (BioGRID) [PMID 34079125]; BAG6 (BioGRID) [PMID 20676083]; BBC3 (HPRD) [PMID 15174051]; BCAP29 (BioGRID) [PMID 32788342, 34079125]; BCAP31 (IntAct/BioGRID) [PMID 18555783, 32788342, 34079125]; BET1 (BioGRID) [PMID 34079125]; BIRC3 (BioGRID) [PMID 30948266]; BLTP1 (BioGRID) [PMID 32788342]; BMPR1A (IntAct/BioGRID) [PMID 24412244]; BNIP1 (BioGRID) [PMID 34079125]; BNIP2 (BioGRID) [PMID 34079125]; BPNT2 (BioGRID) [PMID 34079125]; BRAP (HPRD) [PMID 10777491]; BRI3BP (BioGRID) [PMID 34079125]; BSG (BioGRID) [PMID 34079125]; BTN3A3 (BioGRID) [PMID 32788342, 34079125]; BUB1 (IntAct/BioGRID) [PMID 24412244]; C18orf32 (BioGRID) [PMID 32788342]; C2CD2L (BioGRID) [PMID 34079125]; C6orf47 (BioGRID) [PMID 34079125].
SEC61B interacts with C7orf50 (BioGRID) [PMID 35271311]; CABLES1 (HPRD) [PMID 15174051]; CALM1 (BioGRID) [PMID 34887561]; CALM2 (BioGRID) [PMID 34887561]; CALM3 (BioGRID) [PMID 34887561]; CALR (BioGRID) [PMID 34079125]; CALR3 (BioGRID) [PMID 34079125]; CALU (BioGRID) [PMID 34079125]; CAMLG (BioGRID) [PMID 32788342, 34079125]; CAMTA1 (HPRD) [PMID 15174051]; CANX (BioGRID) [PMID 26344197, 32788342, 34079125, 35271311]; CAPZA1 (HPRD) [PMID 16212417]; CAPZA2 (HPRD) [PMID 16212417]; CBR1 (IntAct/BioGRID) [PMID 26496610]; CCDC115 (BioGRID) [PMID 34079125]; CCDC124 (BioGRID) [PMID 35271311]; CCDC134 (BioGRID) [PMID 34079125]; CCDC47 (BioGRID) [PMID 32788342, 34079125, 35271311]; CCNF (BioGRID) [PMID 36114006]; CCPG1 (BioGRID) [PMID 32788342, 34079125]; CDC45 (HPRD) [PMID 15174051]; CDCA3 (BioGRID) [PMID 32788342, 34079125]; CDCP1 (HPRD) [PMID 15174051]; CDH2 (BioGRID) [PMID 34079125]; CDK5RAP3 (BioGRID) [PMID 32788342, 34079125].
SEC61B interacts with CDKAL1 (BioGRID) [PMID 34079125]; CDKN2A (IntAct/BioGRID) [PMID 24412244]; CEP44 (HPRD) [PMID 15174051]; CEPT1 (BioGRID) [PMID 34079125]; CERS1 (BioGRID) [PMID 34079125]; CERS2 (BioGRID) [PMID 34079125]; CERS4 (BioGRID) [PMID 32788342]; CFB (HPRD) [PMID 15174051]; CFD (HPRD) [PMID 15174051]; CFH (HPRD) [PMID 15174051]; CFTR (IntAct) [PMID 36012204]; CHCHD3 (BioGRID) [PMID 32788342]; CHID1 (BioGRID) [PMID 34079125]; CHKB (HPRD) [PMID 15174051]; CHML (BioGRID) [PMID 34079125]; CHMP7 (BioGRID) [PMID 34079125]; CHP1 (BioGRID) [PMID 34079125]; CIC (BioGRID) [PMID 29844126]; CISD2 (BioGRID) [PMID 32788342, 34079125, 35271311]; CKAP4 (BioGRID) [PMID 32788342, 34079125]; CLCA2 (HPRD) [PMID 15174051]; CLCC1 (BioGRID) [PMID 32788342, 34079125]; CLCN7 (BioGRID) [PMID 34079125]; CLGN (BioGRID) [PMID 32788342, 34079125, 35271311]; CLMN (BioGRID) [PMID 32788342, 34079125].
SEC61B interacts with CLPP (BioGRID) [PMID 32628020]; CLPTM1 (BioGRID) [PMID 34079125, 35271311]; CLPTM1L (BioGRID) [PMID 34079125]; CLUAP1 (BioGRID) [PMID 29615496]; CNOT1 (HPRD) [PMID 15174051]; CNPY2 (BioGRID) [PMID 34079125]; CNPY3 (BioGRID) [PMID 34079125]; COCH (BioGRID) [PMID 34079125]; COL14A1 (BioGRID) [PMID 34079125]; COL18A1 (BioGRID) [PMID 34079125]; COLEC12 (BioGRID) [PMID 32788342]; COLGALT1 (BioGRID) [PMID 34079125]; COP1 (HPRD) [PMID 17041588]; COPA (BioGRID) [PMID 33961781, 34079125]; COPB1 (BioGRID) [PMID 33961781, 35271311]; COPE (BioGRID) [PMID 27684187]; COPG1 (BioGRID) [PMID 33961781, 34079125]; COPG2 (BioGRID) [PMID 32788342, 33961781]; COPS5 (BioGRID) [PMID 31950832]; COX7A2 (BioGRID) [PMID 31536960]; COX7C (BioGRID) [PMID 31536960]; CPD (BioGRID) [PMID 34079125]; CPNE8 (BioGRID) [PMID 34079125]; CPVL (BioGRID) [PMID 34079125]; CRB1 (HPRD) [PMID 15174051].
SEC61B interacts with CROT (HPRD) [PMID 15174051]; CSNK2A1 (BioGRID) [PMID 35271311]; CSNK2B (BioGRID) [PMID 35271311]; CST3 (HPRD) [PMID 15174051]; CTNNB1 (HPRD) [PMID 16212417]; CTSD (BioGRID) [PMID 34079125]; CTSL (HPRD) [PMID 15174051]; CUL4A (BioGRID/HPRD) [PMID 14739464, 17041588, 18381890, 32235678]; CUL4B (HPRD) [PMID 17041588, 17392787, 18593899]; CXCR6 (BioGRID) [PMID 25877867]; CYB5A (BioGRID) [PMID 31536960, 34079125, 35271311]; CYB5B (BioGRID) [PMID 32788342, 34079125]; CYB5R3 (BioGRID) [PMID 34079125]; CYP51A1 (BioGRID) [PMID 34079125]; DAP (BioGRID) [PMID 35271311]; DCAF1 (HPRD) [PMID 18332868]; DCAF11 (HPRD) [PMID 16964240]; DCAF8 (BioGRID/HPRD) [PMID 16964240, 35271311]; DCD (HPRD) [PMID 15174051]; DDB2 (HPRD) [PMID 11564863, 12050362]; DDOST (BioGRID) [PMID 34079125, 35271311]; DDRGK1 (BioGRID) [PMID 32788342, 34079125]; DDX50 (BioGRID) [PMID 32788342]; DERL1 (BioGRID/HPRD) [PMID 15174051, 34079125]; DET1 (HPRD) [PMID 14739464].
SEC61B interacts with DGKG (HPRD) [PMID 15174051]; DHCR24 (BioGRID) [PMID 34079125]; DHCR7 (BioGRID) [PMID 34079125]; DHFR2 (BioGRID) [PMID 34079125]; DHRS13 (BioGRID) [PMID 32788342, 34079125]; DHRS7 (BioGRID) [PMID 34079125]; DHX9 (BioGRID) [PMID 35271311]; DICER1 (HPRD) [PMID 15174051]; DMD (HPRD) [PMID 15174051]; DNAJB11 (BioGRID) [PMID 34079125]; DNAJB12 (BioGRID) [PMID 34079125]; DNAJC1 (BioGRID) [PMID 32788342, 34079125]; DNAJC10 (BioGRID) [PMID 34079125]; DNAJC14 (BioGRID) [PMID 34079125]; DNAJC16 (BioGRID) [PMID 34079125]; DNAJC25 (BioGRID) [PMID 33957083]; DNAJC3 (BioGRID) [PMID 33957083, 34079125]; DOLPP1 (BioGRID) [PMID 34079125]; DOT1L (BioGRID) [PMID 35850772]; DRG1 (BioGRID) [PMID 35271311]; DSC2 (BioGRID) [PMID 34079125]; DSG2 (BioGRID) [PMID 34079125]; DTL (HPRD) [PMID 16964240, 17041588]; DVL3 (BioGRID) [PMID 32788342]; EBAG9 (BioGRID) [PMID 32788342].
SEC61B interacts with EDEM1 (BioGRID) [PMID 17360537, 32423001]; EED (HPRD) [PMID 17041588]; EEF1A1 (HPRD) [PMID 12840015]; EEF1G (HPRD) [PMID 12840015]; EEF2 (BioGRID) [PMID 35271311]; EFNB2 (BioGRID) [PMID 34079125]; EGFR (BioGRID) [PMID 19602593, 20937808]; EGLN3 (BioGRID) [PMID 26972000]; EHBP1 (BioGRID) [PMID 34079125]; EI24 (BioGRID) [PMID 34079125]; EIF2AK3 (BioGRID) [PMID 34079125]; EIF3B (BioGRID) [PMID 35271311]; EIF3C (BioGRID) [PMID 35271311]; EIF3I (BioGRID) [PMID 35271311]; EIF3K (BioGRID) [PMID 34079125, 35271311]; EIF3L (BioGRID) [PMID 35271311]; ELOVL2 (BioGRID) [PMID 34079125]; EMC1 (BioGRID) [PMID 34079125, 35271311]; EMC2 (BioGRID) [PMID 32788342, 34079125]; EMC3 (BioGRID) [PMID 35271311]; EMC7 (BioGRID) [PMID 34079125]; EMC8 (BioGRID) [PMID 32788342, 34079125, 35271311]; EMD (BioGRID) [PMID 34079125, 35271311]; ENPP1 (BioGRID) [PMID 34079125]; ERAP1 (BioGRID) [PMID 34079125].
SEC61B interacts with ERAP2 (BioGRID) [PMID 34079125]; ERCC8 (HPRD) [PMID 12732143]; ERGIC3 (BioGRID) [PMID 32788342]; ERLIN2 (IntAct/BioGRID) [PMID 21343306, 34079125]; ERN1 (BioGRID) [PMID 28504640, 35271311]; ERO1A (BioGRID) [PMID 34079125]; ERO1B (BioGRID) [PMID 34079125]; ERP29 (BioGRID) [PMID 34079125]; ERP44 (BioGRID) [PMID 34079125]; ESR1 (IntAct/BioGRID) [PMID 21182205]; ESR2 (BioGRID) [PMID 29509190]; ESYT1 (BioGRID) [PMID 34079125]; ESYT2 (BioGRID) [PMID 34079125]; EXOC5 (BioGRID) [PMID 23037926]; F2 (HPRD) [PMID 15174051]; F7 (HPRD) [PMID 15174051]; FADS2 (BioGRID) [PMID 34079125]; FAF2 (BioGRID) [PMID 34079125]; FAM114A2 (BioGRID) [PMID 34079125]; FAM13B (IntAct/BioGRID) [PMID 32203420]; FAM169A (BioGRID) [PMID 32788342, 34079125]; FAM234B (BioGRID) [PMID 32788342]; FAS (BioGRID) [PMID 34917906]; FAU (BioGRID) [PMID 35271311]; FBXW7 (IntAct/BioGRID) [PMID 24412244].
SEC61B interacts with FDFT1 (BioGRID) [PMID 32788342, 34079125]; FGA (HPRD) [PMID 15174051]; FKBP10 (BioGRID) [PMID 34079125]; FKBP8 (BioGRID) [PMID 34079125, 35271311]; FN1 (IntAct/BioGRID/HPRD) [PMID 15174051, 19738201]; FNDC3A (BioGRID) [PMID 34079125]; FRAS1 (BioGRID) [PMID 32788342, 34079125]; FREM2 (BioGRID) [PMID 34079125]; FZR1 (BioGRID) [PMID 33306668]; G3BP2 (BioGRID) [PMID 35271311]; GABBR1 (HPRD) [PMID 15174051]; GANAB (BioGRID) [PMID 34079125]; GARIN5B (HPRD) [PMID 15174051]; GBA1 (BioGRID) [PMID 34079125]; GBA2 (BioGRID) [PMID 34079125]; GCN1 (HPRD) [PMID 15174051]; GET3 (BioGRID) [PMID 20676083, 22505607]; GET4 (BioGRID) [PMID 20676083]; GFAP (HPRD) [PMID 15174051]; GGH (BioGRID) [PMID 34079125]; GGT7 (BioGRID) [PMID 34079125]; GJC2 (HPRD) [PMID 15174051]; GLA (BioGRID) [PMID 34079125]; GLE1 (BioGRID) [PMID 34079125]; GLG1 (BioGRID) [PMID 34079125].
SEC61B interacts with GNB1 (BioGRID) [PMID 35271311]; GNG5 (BioGRID) [PMID 35271311]; GNL3 (BioGRID) [PMID 35271311]; GOLGA3 (BioGRID) [PMID 34079125]; GOLPH3 (BioGRID) [PMID 35271311]; GORASP2 (BioGRID) [PMID 34079125]; GOSR2 (BioGRID) [PMID 34079125]; GPAT3 (BioGRID) [PMID 32788342, 34079125]; GPAT4 (BioGRID) [PMID 32788342, 34079125]; GPR89A (BioGRID) [PMID 34079125]; GPR89B (BioGRID) [PMID 34079125]; GRAMD1A (BioGRID) [PMID 34079125]; GRAMD1B (BioGRID) [PMID 32788342]; GRAMD4 (BioGRID) [PMID 32788342, 34079125]; GRAP2 (HPRD) [PMID 15174051]; GSN (HPRD) [PMID 15174051]; GXYLT1 (BioGRID) [PMID 34079125]; H1-10 (BioGRID) [PMID 35271311]; H4C1 (BioGRID) [PMID 30804502]; H4C11 (BioGRID) [PMID 30804502]; H4C12 (BioGRID) [PMID 30804502]; H4C13 (BioGRID) [PMID 30804502]; H4C14 (BioGRID) [PMID 30804502]; H4C15 (BioGRID) [PMID 30804502]; H4C16 (BioGRID) [PMID 30804502].
SEC61B interacts with H4C2 (BioGRID) [PMID 30804502]; H4C3 (BioGRID) [PMID 30804502]; H4C4 (BioGRID) [PMID 30804502]; H4C5 (BioGRID) [PMID 30804502]; H4C6 (BioGRID) [PMID 30804502]; H4C8 (BioGRID) [PMID 30804502]; H4C9 (BioGRID) [PMID 30804502]; HADHA (HPRD) [PMID 18332868]; HIF1AN (IntAct/BioGRID) [PMID 26972000]; HK1 (BioGRID) [PMID 34079125]; HLA-C (BioGRID) [PMID 34079125]; HM13 (BioGRID) [PMID 34079125]; HMGCR (BioGRID) [PMID 34079125]; HMOX2 (BioGRID) [PMID 34079125]; HNF4A (BIND) [PMID 14988562]; HNRNPU (HPRD) [PMID 12840015]; HP (HPRD) [PMID 15174051]; HPX (HPRD) [PMID 15174051]; HRAS (IntAct) [PMID 30194290]; HSD17B12 (BioGRID) [PMID 34079125]; HSP90B1 (BioGRID) [PMID 34079125]; HSPA13 (BioGRID) [PMID 34079125, 35271311]; HSPA1A (BioGRID) [PMID 32687490]; HSPA1B (BioGRID) [PMID 32687490]; HSPA1L (HPRD) [PMID 18332868].
SEC61B interacts with HSPA5 (BioGRID/HPRD) [PMID 12840015, 16212417, 18332868, 34079125, 35271311]; HSPA7 (BioGRID) [PMID 32687490]; HSPA8 (HPRD) [PMID 18332868]; HTATSF1 (BioGRID) [PMID 35271311]; HYOU1 (BioGRID) [PMID 34079125]; IFT20 (BioGRID) [PMID 29615496]; IGDCC4 (HPRD) [PMID 15174051]; IGF2BP1 (BioGRID) [PMID 35271311]; IGF2R (BioGRID) [PMID 32788342, 34079125]; IGHG1 (HPRD) [PMID 15174051]; IGKC (HPRD) [PMID 15174051]; IKBIP (BioGRID) [PMID 34079125]; ILF2 (BioGRID) [PMID 35271311]; ILF3 (BioGRID) [PMID 35271311]; INF2 (BioGRID) [PMID 32788342, 34079125]; INS (BioGRID) [PMID 32457219]; INSIG1 (BioGRID) [PMID 32322062]; IP6K1 (BioGRID) [PMID 35271311]; ITFG1 (BioGRID) [PMID 25437307]; ITGA2 (HPRD) [PMID 15174051]; ITGA4 (BioGRID) [PMID 22623428]; ITGB1 (BioGRID) [PMID 32788342, 34079125]; ITGB5 (HPRD) [PMID 15174051]; ITIH1 (HPRD) [PMID 15174051]; ITPR1 (BioGRID) [PMID 34079125].
SEC61B interacts with ITPR2 (BioGRID) [PMID 34079125]; ITPR3 (BioGRID) [PMID 32788342, 34079125]; JAG2 (BioGRID) [PMID 34079125]; JARID2 (HPRD) [PMID 15174051]; JPH1 (BioGRID) [PMID 34079125]; JPH3 (BioGRID) [PMID 32788342]; KAT2B (HPRD) [PMID 11564863]; KCNMA1 (HPRD) [PMID 15174051]; KCNQ5 (BioGRID) [PMID 34079125]; KIF14 (BioGRID) [PMID 31586073]; KLF15 (IntAct) [PMID 35016035]; KLK3 (HPRD) [PMID 15174051]; KRAS (IntAct/BioGRID) [PMID 30194290]; KRT1 (HPRD) [PMID 15174051, 16212417]; KRT10 (HPRD) [PMID 15174051]; KRT13 (HPRD) [PMID 15174051]; KRT14 (HPRD) [PMID 15174051]; KRT16 (HPRD) [PMID 15174051]; KRT5 (HPRD) [PMID 15174051]; KRT6A (HPRD) [PMID 15174051]; KRT6B (HPRD) [PMID 15174051]; KRT9 (HPRD) [PMID 15174051, 16212417]; KTN1 (BioGRID) [PMID 34079125, 35271311]; LAMB1 (BioGRID) [PMID 34079125]; LAMC1 (BioGRID) [PMID 34079125].
SEC61B interacts with LAMTOR1 (BioGRID) [PMID 34079125]; LAT (HPRD) [PMID 15174051]; LBR (BioGRID) [PMID 34079125]; LDAF1 (BioGRID) [PMID 34079125]; LDB3 (HPRD) [PMID 15174051]; LEMD3 (BioGRID) [PMID 32788342, 34079125]; LGALS9 (BioGRID) [PMID 31995728]; LIFR (BioGRID) [PMID 32788342, 34079125]; LMAN1 (BioGRID) [PMID 32788342, 34079125]; LMAN2 (BioGRID) [PMID 34079125, 35271311]; LMBR1 (BioGRID) [PMID 32788342]; LMF2 (BioGRID) [PMID 34079125]; LMNA (BioGRID) [PMID 34079125]; LMNB1 (BioGRID) [PMID 34079125]; LMNB2 (BioGRID) [PMID 34079125]; LMO4 (HPRD) [PMID 15231748]; LNPEP (BioGRID) [PMID 34079125]; LNPK (BioGRID) [PMID 32788342, 34079125]; LPCAT2 (BioGRID) [PMID 32788342]; LPGAT1 (BioGRID) [PMID 34079125]; LRIG2 (BioGRID) [PMID 34079125]; LRP1B (BioGRID) [PMID 32788342]; LRP2 (BioGRID) [PMID 34079125]; LRP6 (BioGRID) [PMID 34079125]; LRPAP1 (BioGRID) [PMID 34079125].
SEC61B interacts with LRRC59 (BioGRID) [PMID 34079125, 35271311]; LSG1 (BioGRID) [PMID 34079125]; LTN1 (BioGRID) [PMID 25877867]; MACO1 (BioGRID) [PMID 32788342, 34079125]; MAGT1 (BioGRID) [PMID 34079125]; MANF (BioGRID) [PMID 34079125]; MAPT (IntAct) [PMID 35063084]; MATR3 (HPRD) [PMID 12840015]; MAX (BIND) [PMID 12808131]; MBOAT2 (BioGRID) [PMID 34079125]; MBOAT7 (BioGRID) [PMID 34079125]; MCC (IntAct/BioGRID) [PMID 24412244]; MCM5 (HPRD) [PMID 16212417]; MED12 (IntAct/BioGRID) [PMID 26496610]; MED23 (IntAct/BioGRID) [PMID 25281560]; MESD (BioGRID) [PMID 34079125]; MGST1 (BioGRID) [PMID 31536960]; MIA2 (HPRD) [PMID 15174051]; MIA3 (BioGRID) [PMID 34079125]; MIB1 (BioGRID) [PMID 34079125]; MICAL3 (BioGRID) [PMID 34079125]; MINPP1 (BioGRID) [PMID 34079125]; MLEC (BioGRID) [PMID 34079125]; MLH3 (IntAct/BioGRID) [PMID 24412244]; MMGT1 (BioGRID) [PMID 32788342, 34079125].
SEC61B interacts with MOGS (BioGRID) [PMID 34079125]; MOSPD2 (BioGRID) [PMID 32788342, 34079125]; MTDH (BioGRID) [PMID 34079125]; MTHFS (HPRD) [PMID 10508919]; MUTYH (IntAct/BioGRID) [PMID 24412244]; MXRA7 (BioGRID) [PMID 32788342, 34079125]; MYC (BIND) [PMID 12808131]; MYH7 (IntAct/BioGRID) [PMID 26496610]; MYL4 (HPRD) [PMID 15174051]; NBAS (BioGRID) [PMID 34079125]; NCL (BioGRID) [PMID 35271311]; NCLN (BioGRID) [PMID 34079125]; NCOA3 (HPRD) [PMID 15174051]; NDC1 (BioGRID) [PMID 34079125]; NDUFAF2 (BioGRID) [PMID 32788342]; NEMF (BioGRID) [PMID 25877867]; NEMP1 (BioGRID) [PMID 32788342]; NENF (BioGRID) [PMID 34079125]; NF2 (HPRD) [PMID 18332868]; NFXL1 (BioGRID) [PMID 32788342, 34079125]; NIPAL3 (BioGRID) [PMID 32788342]; NIPSNAP1 (BioGRID) [PMID 31536960]; NLRC4 (HPRD) [PMID 15174051]; NOMO2 (BioGRID) [PMID 34079125]; NOTCH1 (BioGRID) [PMID 32788342].
SEC61B interacts with NOTCH2 (BioGRID) [PMID 32788342, 34079125]; NPHS1 (HPRD) [PMID 15174051]; NPLOC4 (BioGRID) [PMID 32788342, 34079125]; NPM1 (BioGRID) [PMID 35271311]; NPTN (BioGRID) [PMID 32788342]; NRAS (IntAct) [PMID 30194290]; NRP1 (BioGRID) [PMID 34079125]; NSDHL (BioGRID) [PMID 34079125]; NUCB1 (BioGRID) [PMID 34079125]; NUCB2 (BioGRID) [PMID 34079125]; NUP107 (BioGRID) [PMID 34079125]; NUP133 (BioGRID) [PMID 32788342, 34079125]; NUP153 (BioGRID) [PMID 32788342]; NUP155 (BioGRID) [PMID 34079125]; NUP160 (BioGRID) [PMID 34079125]; NUP210 (BioGRID) [PMID 34079125]; NUP35 (BioGRID) [PMID 32788342, 34079125]; NUP42 (BioGRID) [PMID 34079125]; NUP85 (BioGRID) [PMID 34079125]; NUP98 (BioGRID) [PMID 32788342, 34079125]; OBSL1 (HPRD) [PMID 15174051]; OCIAD1 (BioGRID) [PMID 31536960, 34079125]; OCLN (BioGRID) [PMID 32788342]; ODR4 (BioGRID) [PMID 35271311]; OR2T6 (HPRD) [PMID 15174051].